Organism: Canis lupus familiaris
Source: Gene Ontology annotations
Aspect: biological process
Evidence codes: IBA biological aspect of ancestor; IEA electronic annotation

Genes annotated directly (1):
- UTRN (utrophin): involved in, IBA

Genes annotated directly: involved in, IEA (12):
PPFIBP1, RAF1, MUSK, RAPSN, GABPA, DNAJA3, LRRK2, MAP2K1, KY, DCTN1, ERBB3, DOK7

Genes annotated directly: involved in, IBA; IEA (5):
AGRN, NEDD4, NEDD4L, PDZRN3, PPFIBP2

Further genes annotated to more specific terms (4):
- LRP4 (LDL receptor related protein 4)
- EFHC2 (EF-hand domain containing 2)
- DAG1 (dystroglycan 1)
- GPHN (gephyrin)

GO term: neuromuscular junction development
A process that is carried out at the cellular level which results in the assembly, arrangement of constituent parts, or disassembly of a neuromuscular junction.
Identifier: GO:0007528
Synonyms: neuromuscular junction organization
Parent terms: is a synapse organization
Child terms with annotated genes: establishment of synaptic specificity at neuromuscular junction (1); synaptic assembly at neuromuscular junction (3); skeletal muscle acetylcholine-gated channel clustering (3)
